negative regulation of cytotoxic T cell degranulation
Homo sapiens, Gene Ontology annotations

Any process that stops, prevents, or reduces the rate of cytotoxic T cell degranulation.

Identifier: GO:0043318
Synonyms: down regulation of cytotoxic T cell degranulation; down-regulation of cytotoxic T cell degranulation; downregulation of cytotoxic T cell degranulation; negative regulation of cytotoxic T cell granule exocytosis; negative regulation of cytotoxic T lymphocyte degranulation; negative regulation of cytotoxic T lymphocyte granule exocytosis
Parent terms: is a negative regulation of T cell mediated cytotoxicity; is a negative regulation of leukocyte degranulation; is a regulation of cytotoxic T cell degranulation
Regulates: negatively regulates cytotoxic T cell degranulation
Aspect: biological process
Evidence codes: IDA direct assay; IMP mutant phenotype; TAS traceable author statement

Genes annotated directly (3):
- CEACAM1 (CEA cell adhesion molecule 1): involved in, IDA PMID:18424730
- NCKAP1L (NCK associated protein 1 like): involved in, IMP PMID:32647003
- FCGR2B (Fc gamma receptor IIb): involved in, TAS PMID:26683154
